# positive regulation of acrosome reaction

Organism: Xenopus tropicalis
Source: Gene Ontology annotations
Aspect: biological process
Evidence codes: IBA biological aspect of ancestor

Any process that activates or increases the frequency, rate or extent of the acrosome reaction.

Genes annotated directly (2):
- zp3 (provisional ortholog of zona pellucida glycoprotein 3): involved in, IBA
- zp3.2 (zona pellucida glycoprotein 3 gene 2): involved in, IBA

Identifier: GO:2000344
Parent terms: is a regulation of acrosome reaction; is a positive regulation of reproductive process
Regulates: positively regulates acrosome reaction
